Organism: Homo sapiens
Source: Enrichr library DisGeNET
Set type: genes associated with a disease
Resource: https://www.disgenet.org

Genes (15):
- MAX (MYC associated transcriptional regulator X)
- SDHD (succinate dehydrogenase complex subunit D)
- SDHAF2 (succinate dehydrogenase complex assembly factor 2)
- SDHC (succinate dehydrogenase complex subunit C)
- MDH2 (malate dehydrogenase 2)
- TMEM127 (transmembrane protein 127)
- FH (fumarate hydratase)
- SDS (serine dehydratase)
- KIF1B (kinesin family member 1B)
- SARDH (sarcosine dehydrogenase)
- RET (ret proto-oncogene)
- VHL (von Hippel-Lindau tumor suppressor)
- SDHB (succinate dehydrogenase complex iron sulfur subunit B)
- SDHA (succinate dehydrogenase complex flavoprotein subunit A)
- FGF2 (fibroblast growth factor 2)

Gene list: Paraganglioma of head and neck
